Gene list: central nervous system cancer
Species: Homo sapiens
Database: Harmonizome dataset DISEASES Experimental Gene-Disease Association Evidence Scores
Description: A nervous system cancer that is located_in the central nervous system. (Human Disease Ontology, DOID_3620)
Set type: disease
Association: gene-disease associations by integrating evidence from experimental studies
Measurement: genetic association by data aggregation from genome-wide association and other genetic association studies

Genes (26):
- TERT (telomerase reverse transcriptase)
- SHANK2 (SH3 and multiple ankyrin repeat domains 2)
- TNFRSF6B (TNF receptor superfamily member 6b)
- PDE2A (phosphodiesterase 2A)
- PHLDB1 (pleckstrin homology like domain family B member 1)
- EGFR (epidermal growth factor receptor)
- CSF1R (colony stimulating factor 1 receptor)
- CHST9 (carbohydrate sulfotransferase 9)
- TNPO3 (transportin 3)
- SLC35A3 (solute carrier family 35 member A3)
- SLC71A1 (solute carrier family 71 member 1)
- LRRC31 (leucine rich repeat containing 31)
- CDKN2B (cyclin dependent kinase inhibitor 2B)
- MTAP (methylthioadenosine phosphorylase)
- SSBP2 (single stranded DNA binding protein 2)
- TRMT13 (tRNA methyltransferase 13)
- SASS6 (SAS-6 centriolar assembly protein)
- ITGB8 (integrin subunit beta 8)
- TNFRSF21 (TNF receptor superfamily member 21)
- PTGER4 (prostaglandin E receptor 4)
- RGS3 (regulator of G protein signaling 3)
- KXD1 (KxDL motif containing 1)
- SMYD3 (SET and MYND domain containing 3)
- SLC8A1 (solute carrier family 8 member A1)
- MUC21 (mucin 21, cell surface associated)
- FBXO11 (F-box protein 11)
